Organism: Caenorhabditis elegans
Source: WormEnrichr library GO Biological Process GeneRIF
Set type: genes linked to the term through PubMed papers that mention both

Genes (27):
pgl-1, hsp-16.2, daf-16, daf-2, sod-2, fpn-1.1, unc-43, ced-7, eff-1, tcer-1, atfs-1, rft-1, vbh-1, pmk-1, pdr-1, tir-1, miro-1, let-7, fbf-2, sod-3, lbp-5, mir-71, hizr-1, unc-17, rft-2,
puf-8, cha-1

Gene set: mRNA transport (GO:0051028)
